# intraciliary transport particle B binding

Organism: Mus musculus
Source: Gene Ontology annotations
Aspect: molecular function
Evidence codes: IBA biological aspect of ancestor; IDA direct assay

Binding to an intraciliary transport particle B (IFT B) complex.

Genes annotated directly (7):
- Ift56 (intraflagellar transport 56): enables, IDA PMID:19253336; IBA
- Ift70a1 (intraflagellar transport 70A1): enables, IDA PMID:19253336; IBA
- Ift70a2 (intraflagellar transport 70A2): enables, IBA
- Ift70b (intraflagellar transport 70B): enables, IBA
- Kif3a (kinesin family member 3A): enables, IDA (occurs in retina) PMID:12821668; IDA (occurs in metanephros) PMID:12821668; IDA (occurs in testis) PMID:12821668
- Kif3b (kinesin family member 3B): enables, IDA (occurs in retina) PMID:12821668; IDA (occurs in metanephros) PMID:12821668; IDA (occurs in testis) PMID:12821668
- Kifap3 (kinesin-associated protein 3): enables, IDA (occurs in retina) PMID:12821668; IDA (occurs in metanephros) PMID:12821668; IDA (occurs in testis) PMID:12821668

Identifier: GO:0120170
Synonyms: intraciliary transport complex B binding; intraflagellar transport complex B binding; intraflagellar transport particle B binding
Parent terms: is a protein-containing complex binding
